hereditary spastic paraplegia 52
Rattus norvegicus, Rat Genome Database disease ontology annotations

A hereditary spastic paraplegia that has material basis in mutation in the AP4S1 gene on chromosome 14q12.

Identifier: DOID:0110804
Synonyms: autosomal recessive spastic paraplegia 52; Cerebral Palsy, Spastic Quadriplegic, 6; CPSQ6; SPG52
Parent terms: is a autosomal recessive disease; is a spastic quadriplegic cerebral palsy; is a hereditary spastic paraplegia
Evidence codes: ISO sequence orthology

Genes annotated directly (1):
- Ap4s1 (adaptor related protein complex 4 subunit sigma 1): ISO from OMIM; ISO from ClinVar PMID:16199547
